Cell type: Medial-distal cells, Kidney
Species: Homo sapiens
Database: singleCellBase
Papers: Generation of Human PSC-Derived Kidney Organoids with Patterned Nephron Segments and a De Novo Vascular Network
Tissue: Kidney

Markers, PMID 31303547 (5):
- CDH16 (cadherin 16)
- HES1 (hes family bHLH transcription factor 1)
- HNF1B (HNF1 homeobox B)
- LEF1 (lymphoid enhancer binding factor 1)
- SOX9 (SRY-box transcription factor 9)
